fetal akinesia-cerebral and retinal hemorrhage syndrome
Homo sapiens, GenCC gene-disease validity submissions

Identifier: MONDO:0014149

Genes (1):
- DNM2 (dynamin 2): limited (autosomal recessive, Ambry Genetics); limited (autosomal recessive, Labcorp Genetics (formerly Invitae)) PMID:23092955; supportive (autosomal recessive, Orphanet) PMID:23092955; limited (autosomal recessive, PanelApp Australia) PMID:23092955
